# WBP4

Organism: Homo sapiens
Source: miEAA, miRTarBase mature

microRNAs (37):
- hsa-miR-1468-3p
- hsa-miR-19a-3p
- hsa-miR-19b-3p
- hsa-miR-20a-5p
- hsa-miR-548a-5p
- hsa-miR-548ab
- hsa-miR-548ad-5p
- hsa-miR-548ae-5p
- hsa-miR-548aj-5p
- hsa-miR-548ak
- hsa-miR-548am-5p
- hsa-miR-548ap-5p
- hsa-miR-548aq-5p
- hsa-miR-548ar-5p
- hsa-miR-548as-5p
- hsa-miR-548au-5p
- hsa-miR-548aw
- hsa-miR-548ay-5p
- hsa-miR-548b-5p
- hsa-miR-548bb-5p
- hsa-miR-548c-5p
- hsa-miR-548d-5p
- hsa-miR-548f-5p
- hsa-miR-548g-5p
- hsa-miR-548h-5p
- hsa-miR-548i
- hsa-miR-548j-5p
- hsa-miR-548n
- hsa-miR-548o-5p
- hsa-miR-548q
- hsa-miR-548w
- hsa-miR-548x-5p
- hsa-miR-548y
- hsa-miR-559
- hsa-miR-5700
- hsa-miR-586
- hsa-miR-889-3p
